Organism: Candida albicans SC5314
Source: Gene Ontology annotations
Aspect: molecular function
Evidence codes: IBA biological aspect of ancestor

Genes annotated directly (1):
- CAALFM_C604510CA (uncharacterized protein): enables, IBA

GO term: tRNA(Ile)-lysidine synthase activity
Catalysis of the reaction: ATP + cytidine(34) in tRNA(Ile2) + L-lysine = AMP + diphosphate + H+ + lysidine(34) in tRNA(Ile2). This modification converts both the codon specificity of tRNA(Ile) from AUG to AUA and its amino acid specificity from methionine to isoleucine.
Identifier: GO:0032267
Synonyms: tRNA(Ile)-2-lysyl-cytidine synthase activity; tRNA(Ile)-lysidine synthetase activity
Parent terms: is a ligase activity, forming carbon-nitrogen bonds; is a catalytic activity, acting on a tRNA
